Phenotype: torticollis
Species: Mus musculus
Database: Mouse Genome Informatics, Mammalian Phenotype annotations of single-gene genotypes
Description: involuntary contractions of the neck musculature resulting in an abnormal posture of or abnormal movements of the head
Identifier: MP:0030126
Synonyms: cervical dystonia; loxia; spasmodic torticollis; twisted neck; wry neck
Parent terms: is a dystonia

Genes whose perturbation gives this phenotype (2):
- Slc26a4 (solute carrier family 26, member 4): Slc26a4<em1Jgao>/Slc26a4<em1Jgao> PMID:31155292
- Slc39a14 (solute carrier family 39 (zinc transporter), member 14): Slc39a14<tm1Thir>/Slc39a14<tm1Thir> PMID:21445361
